MP_ABNORMAL_COAT_HAIR_MORPHOLOGY
Mus musculus, MSigDB 2026.2.Mm, Mammalian Phenotype Ontology

any anomaly in the color, structure, growth, or texture of the hair

Exact source: MP:0000367

Members (868):
Dst, Mfsd12, Hephl1, Psmb10, Rln3, Sart1, Hmga2, Diaph1, Ift88, Agpat2, Has3, Tal1, Pom121, Mprip, Cask, Marcks, Taco1, Sfn, Slc6a20b, Cog6, Aprt, Krt23, Wdr6, Zfp52, Lrp4,
Liph, Irx6, Mitf, Szt2, Slc46a3, Ercc2, Baz2b, Cacna1a, Tet1, Alg8, Dact2, Edn3, Mysm1, Wdr12, Vdr, Efemp2, Bmal1, Obp2a, Hps4, Afap1l2, Dcp2, Dnah17, Hcfc1, 4930558K02Rik, Krt17,
Dnaaf1, Ids, Slc24a5, Ptch1, Ndufs7, Mlana, Ppp5c, Ptch2, Lrrk2, Gsta4, Adcy1, Irgm2, Prlr, Drd2, Mkln1, Hspd1, Krtap17-1, Tnf, Itgb2, Ctif, Mir129-2, Inhba, Klk15, Tmem72, Asb4,
Irag2, Cdc23, Wdr81, Cdk5rap2, Gpr161, Krt31, Slc45a4, Appbp2, Gtf2ird1, Arid4a, Hps5, Zic2, Trp53, Ddx59, Mpv17l2, Dbnl, Mfsd8, Cidea, Arpc2, Lyz2, Ggps1, Lmna, Tsnax, Porcn, Pfas,
Far2, Dnajb2, Rora, Pax6, Pts, Eda, Ak4, Col17a1, Slc30a4, Trip13, Bloc1s5, Fnta, Chic2, Idua, Dimt1, Prss8, Stat5b, Dtnbp1, Zeb1, Lmod3, Saxo4, Sdc3, Trank1, Zswim5, Rprd2,
Rtp4, Mmaa, Carmil2, Gt(ROSA)26Sor, Snx21, Uqcrfs1, Zfp462, Fgf20, Zfp746, Atxn7l3, Mir205, Pus1, St7, Slc41a2, Efemp1, Ppp1r13l, Rab27a, Golm1, Drd1, Mdp1, Shh, Ptprk, L1cam, Rbm6, Hps1,
Fam107b, Alk, Pcdh1, Lncpint, Mypn, Mon2, Jak1, Sharpin, Phyhd1, 1700020A23Rik, Edaradd, Ggt1, Cnr2, Cftr, Tnks2, Krt4, Ap2a1, Usp39, Dhx38, Adamtsl4, Dapl1, 4933402N03Rik, Trp63, Sf3b3, Gna11,
Frem2, Prodh, Traf6, 1600014C10Rik, Krt33a, Magoh, Gulo, Cst6, Dock7, Samd11, Phactr1, Tpp2, Gls2, Sufu, Supt7l, Trib1, Fam83g, Snap25, Ntrk1, Srsf4, Sec62, Lyst, Gata3, Ctsc, Jam3,
Tpbgl, Il33, AU040320, Arf2, Rex1bd, Chp1, Psg26, Polr2h, Thra, Alg1, Tbx19, Edar, Senp7, Srcap, Kit, Setd5, Cdh12, Atp2b3, Palmd, Nfkbiz, Tuft1, Raf1, Nacc2, Hspb8, Foxe1,
Tbx15, Plxnb3, Endog, Scaf8, Zfp438, Emc4, Ppfia1, Sox21, Rabggta, Gnas, Rassf8, Ap3b1, Klf16, Nsun2, Plxnb2, Zzef1, Lrig1, Cldn13, Slitrk5, Hif1an, Rap2b, Cyp4f14, Mgme1, Prss2, Lpgat1,
Afg1l, Acadsb, Alx4, Ubiad1, Ogfrl1, Orai1, Htr2c, Pxdn, Pdx1, Prkn, Ovol1, Ppara, Fgf5, Srsf5, Ksr1, Ppfibp1, Lama4, Pbx4, Cd109, Dsg3, Arpc5l, Arhgap1, Cbs, Fras1, Zfp512,
Grhl1, Gli2, Chfr, Zbtb20, Fancl, Mocs2, Sox2, Smad3, Pde6a, Pepd, Irf2, Gsdma3, Zfp831, Celsr1, Hells, Fastkd2, Naglu, Gjb6, Dram2, Eng, Tars1, Aph1c, Lef1, Krt25, Arb2a,
Smc3, Ctnnb1, Rassf9, Hoxc13, Scd1, Tuba8, Slc44a1, Mplkip, Il18rap, Agbl1, Awat2, Bloc1s3, Brd3, Fgf7, mt-Rnr2, Pla2g4e, Htra2, Ostm1, Fzd6, Dsg1b, Plcd1, Rps7, Fhit, Prdm14, Pah,
Nt5dc2, Fndc3b, Dnah1, Mthfr, Mcoln3, Snx5, Dct, Cc2d2a, Cspp1, Pcbd1, Stx19, Ide, Bms1, Banf1, Pdia3, Sparc, Cgref1, Asprv1, Nfkb1, Pzp, Asl, Brat1, Sdc2, Gtpbp4, Adam17,
Crcp, Lrp6, Cabp2, Caskin1, Snai2, Tom1l2, Ap4e1, Tmem175, St6galnac3, Cers4, Csnk1g2, Ets2, Rad18, Ecpas, Sec61g, Vezt, Atp9b, B3glct, Foxj3, Rlbp1, Gcdh, Ticrr, Slc8b1, Stxbp5l, Srbd1,
Cldn1, Fam167a, Oat, Pde3b, Cep19, Wfdc18, Ttc7, Polg, Slc5a5, Vegfa, Smarcad1, Nxnl2, Gpr150, Snx15, Gipc2, Pax3, Fgf12, Cotl1, Tmem33, Gk5, Kctd19, Mpzl2, Kmt2b, Polr1c, Sbk1,
Clcn1, Bltp2, Zmpste24, Spink5, Eml4, Itgb6, Cxcl17, Myom2, Xylt1, Bloc1s4, Atp7b, Pdik1l, Snap23, Abcd3, Vcp, Kmt2a, Fcrla, Zc3h13, Fas, Slc45a2, Tmprss6, Maea, Kitl, Chmp7, Vldlr,
Atp7a, Brd7, Sdr42e1, Dbi, Rab24, Mpv17, Rps21, Krt71, Pptc7, Tesk2, Foxq1, Sptssb, Neurl2, Chd2, Klhl5, Mogat1, Plod2, Cyp19a1, Dph6, Utp4, Dync1li2, Ttc7b, Pomc, Sox18, Rxra,
Sgk3, Arcn1, Nexmif, Alg9, B4galt1, Rgn, Slc24a3, Dusp18, 2510009E07Rik, Cyp7a1, Ppp2r5a, Nags, Fscn1, Pgm1, C7, Yeats2, Slc46a1, U2af1, Il2rb, Trappc6a, Tg, Usf2, Ctsj, Lrrn3, Kl,
Zfp36, Mlph, Snrnp40, Prr9, Rigi, Zdhhc13, Cyb561, Anapc13, Krt35, Flg, Rcc2, Tmeff1, Tmem178b, Abca2, Mical3, Spta1, Bola2, Ruvbl2, Mrpl3, Ctc1, Lrrc8a, Sqstm1, Pole4, Eed, Mxra8,
Bend3, Lmx1a, Rxylt1, Ets1, Erg, Adat2, Apoe, Fyttd1, Acsm2, Bcl2, Rergl, Kcnn2, Bnc1, Cracd, Rab28, Cisd2, Lrig2, Duoxa2, Pcbp3, Spink12, Ash1l, Tcea2, Dsg2, Zc3h11a, Pkmyt1,
Tnrc6c, Terc, Luc7l, Ace2, Ano7, Tbk1, Reln, Vcpkmt, Tm9sf3, Adamts2, Krt75, Plac8, Slc35c1, Mroh4, Taok3, Ncoa3, Hyal3, Timp3, Slc39a10, Vps33a, Apeh, Hps6, Smoc1, Prss53, Krt10,
Mtmr6, Tmt1b, Rnf168, Trps1, Phkb, Tgm3, Tbx10, Arhgef33, Ecsit, Ldlr, Map1b, Kynu, Aga, Rps9, Tmem79, Ddx55, Ass1, Padi3, Lipi, Lactb2, Sema4c, Lancl2, Igfbp3, Rpl24, Bcl2a1a,
Bckdk, Corin, Dguok, Hdac7, Spag9, Lbr, Cdkn1a, Foxp3, Hnrnph2, Eif3c, Hps3, Asap3, Med12l, Itpr3, Mgrn1, Fbln5, Mettl16, Sox10, Ddx39a, Sptbn1, Rack1, Pkp3, Ints7, Heph, Heatr4,
Gramd1b, Scd2, Tmem131, Klhl24, Slc5a7, Mmgt2, Slain2, Rbpms2, Gli3, Cluh, Cbl, Pcsk2, Mir100, Sik2, Klhl32, Ano8, Zfp711, Gcnt7, Slc27a4, Bex2, Gsto1, Prkcz, Tfec, Lrrc41, Oca2,
Msx2, Foxn1, Apex2, Prrc2c, Fam83h, Adamts20, Acd, Mcm2, Zc3h7a, Dnase1l2, Dcaf15, Safb2, Cystm1, 4930453N24Rik, Bace2, Clcn7, Nek1, Col19a1, Itpkb, Lep, Coq9, Spink1, Mapt, Acer1, Tmc4,
Hoxb8, Lpin1, G3bp1, Csmd3, Clps, Ebp, Rpl38, Vps26c, Lurap1, Mapk15, Smarcb1, Cdc42ep5, Fam24b, Egfr, Tspan11, Snx33, Sis, E2f3, Aph1a, Ctsa, D430041D05Rik, Ctsl, Rps19, Tyr, Tedc2,
Epg5, Fig4, Stmn3, Trpv3, Lamtor5, Nt5dc1, Twist2, Timm23, Cd44, Krt27, Ighmbp2, Dsg4, Smoc2, Rab38, Tbc1d30, Soat1, Mmp14, Prf1, Papolg, Utp20, Coro2b, Wnt10a, Qsox1, Itsn2, Gnaq,
Tmem163, Ash2l, Gpr173, Ophn1, 2310011J03Rik, Ctse, Src, Cabp1, Scg5, Otogl, Rag1, Ap3d1, Timmdc1, Barx2, Pcm1, Acvr1b, Krt76, Rasal2, Dusp7, Mc5r, Hlcs, Atf4, Dnm1l, Dsp, Dsc1,
Brca1, Atrn, Leng8, D5Ertd579e, Mvk, Ngf, Acy1, Cdsn, Ppp1r12b, Ntmt1, Edem3, Sel1l3, Ldaf1, Dop1b, Zbtb8os, Tubb2a, Scarf1, Tusc2, Csgalnact1, Col1a1, Ankle1, Dbn1, Gpc3, Ptpn6, Ube2b,
Aqp2, Mrgprg, Apof, Eif3f, a, Eif3d, Relb, Mturn, Cchcr1, Bcat2, Zfp395, E2f2, Tubb4b, Cdk7, Cdc123, Hectd1, Vangl1, Mon1b, Tyrp1, Ten1, Per2, Mvd, Wnt3a, Gramd2b, Otc,
Zc3h4, Pacrg, Wwtr1, Adarb2, Runx3, Atr, Tgfb1, Ndufs4, Ednrb, Slc15a1, Zfp706, Nedd1, Cep350, Znhit1, Vdac3, Nadk2, Cux1, Recql4, Acp2, Sik3, Ahr, Fzd4, Cop1, Tasor2, Vps37a,
Mbtps1, Zdhhc21, Bloc1s6, Mecp2, Nsdhl, Naa10, Actrt3, Degs1, Tgfa, Sgsh, Aars1, Tspyl1, Obp2b, E2f5, Rtbdn, Erp44, Pld4, Prss56, Myo5a, Vac14, Slc6a19, Fa2h, Tbc1d20, 1700008O03Rik, Fgf10,
Elovl3, Aifm1, Myo10, Prg2, Atp8a2, Vstm4, Rbms1, Sp6, Brip1, Dgat1, Slc35d1, Tmie, Hr, Gpatch4, Myo1b, Usp53, Nol9, Mc1r, Mpzl3, Sbno1, Rag2, Arpc4, Casr, Pmel, Slc39a2,
Eml1, St14, Lum, Kdm5c, Nfkb2, Rnf34, Tpcn2, Ap1ar, Crot, Drc7, Shank1, Usp19, Rpl7l1, Rhbdf2, Btd, Slc7a11, Ikbkg, Fbxo10
